Set: JAK3
Species: Homo sapiens
Database: Enrichr library KEA 2015
Set type: substrates of a kinase
Resource: http://amp.pharm.mssm.edu/Enrichr

Genes (9):
- ELAVL1 (ELAV like RNA binding protein 1)
- JAK1 (Janus kinase 1)
- JAK2 (Janus kinase 2)
- JAK3 (Janus kinase 3)
- PLD2 (phospholipase D2)
- SHC1 (SHC adaptor protein 1)
- SIGLEC10 (sialic acid binding Ig like lectin 10)
- STAT1 (signal transducer and activator of transcription 1)
- STAT5A (signal transducer and activator of transcription 5A)
